Organism: Rattus norvegicus
Source: Alliance of Genome Resources disease annotations
Evidence codes: IAGP association of genotype and phenotype; IEA electronic annotation

Associated genes (1):
- Phka2 (phosphorylase kinase regulatory subunit alpha 2): implicated, IAGP PMID:28283841; IAGP PMID:28627441; IAGP PMID:8733134 | implicated via orthology, IEA based on PHKA2 (Hsa)

Disease: glycogen storage disease IXa1
A glycogen storage disease IX characterized by hepatomegaly, growth retardation, elevation of glutamate-pyruvate transaminase and glutamate-oxaloacetate transaminase, hypercholesterolemia, hypertriglyceridemia, and fasting hyperketosis, but symptoms gradually disappear with age, that has material basis in X-linked inheritance of mutation in the PHKA2 gene on chromosome Xp22.
Identifier: DOID:0111042
Synonyms: glycogenosis type 9A; glycogenosis type IXa; glycogen storage disease type 9A; glycogen storage disease type IXa; GSD9A; GSD type 9A
Parent terms: is a glycogen storage disease IX; is a X-linked recessive disease
